Gene list: colonic epithelium
Species: Homo sapiens
Database: Harmonizome dataset TISSUES Curated Tissue Protein Expression Evidence Scores
Set type: tissue
Association: protein-tissue associations by integrating evidence from manual literature curation
Measurement: association by literature curation

Genes (9):
- FCGBP (Fc gamma binding protein)
- CLDN2 (claudin 2)
- TRAPPC11 (trafficking protein particle complex subunit 11)
- MAP3K9 (mitogen-activated protein kinase kinase kinase 9)
- NOX1 (NADPH oxidase 1)
- NFIB (nuclear factor I B)
- MAP3K10 (mitogen-activated protein kinase kinase kinase 10)
- TPM2 (tropomyosin 2)
- CDC40 (cell division cycle 40)
